Structure: VD5
Species: Caenorhabditis elegans
Database: WormBase anatomy annotations
Description: Ventral cord motor neuron, innervates ventral body muscles, probably reciprocal inhibitor
Identifier: WBbt:0004601
Parent terms: is a ventral cord neuron; is a VD neuron

Genes expressed here (16):
- ceh-13 (Homeobox protein ceh-13): WBPaper00060123 | enriched, WBPaper00066550
- unc-55 (Nuclear hormone receptor unc-55): WBPaper00041941
- hrpu-2 (RRM domain-containing protein): WBPaper00053447
- dop-3 (Dopamine receptor 3): WBPaper00060815
- npr-1 (Neuropeptide receptor npr-1): WBPaper00005157
- lin-39 (Homeobox protein lin-39): WBPaper00059042; WBPaper00060123; WBPaper00062521 | enriched, WBPaper00066550
- unc-46 (Lysosome-associated membrane glycoprotein 5): WBPaper00050266; WBPaper00060815 | enriched, WBPaper00061651
- kin-20 (Casein kinase I isoform delta): WBPaper00059048
- unc-25 (Glutamate decarboxylase;Glutamate decarboxylase 1): WBPaper00003350; WBPaper00003619; WBPaper00050266; 1 more | enriched, WBPaper00061651
- unc-47 (Vesicular GABA transporter): WBPaper00002911; WBPaper00003619; WBPaper00050266 | enriched, WBPaper00061651
- flp-3 (TPLGTMRF-amide): WBPaper00060815
- ina-1 (Integrin alpha ina-1): WBPaper00057276
- lin-41 (Protein lin-41): WBPaper00061922
- mab-5 (Homeobox protein mab-5): WBPaper00060123; WBPaper00062521
- ced-10 (Ras-related protein ced-10): WBPaper00005004
- unc-30 (Homeobox domain-containing protein;Homeobox protein unc-30): WBPaper00059042; WBPaper00060123 | enriched, WBPaper00061651

Genes expressed here: WBPaper00060123 (20):
- alr-1 (Homeobox ARX homolog alr-1)
- ceh-100 (Homeobox domain-containing protein)
- ceh-18 (Homeobox protein ceh-18;POU domain protein)
- ceh-20 (Homeobox protein ceh-20)
- ceh-21 (Homeobox protein ceh-21)
- ceh-30 (Homeobox protein ceh-30)
- ceh-38 (Homeobox protein ceh-38;One cut domain family member)
- ceh-39 (Homeobox protein ceh-39)
- ceh-41 (Homeobox domain-containing protein)
- ceh-44 (Homeobox protein cut-like ceh-44)
- ceh-48 (One cut domain family member)
- ceh-58 (Homeobox domain-containing protein)
- ceh-74 (Homeobox domain-containing protein)
- ceh-82 (Homeobox domain-containing protein)
- ceh-88 (Homeobox domain-containing protein)
- ceh-89 (Homeodomain-only protein)
- dve-1 (Homeobox protein dve-1)
- nsy-7 (Transcription factor nsy-7)
- unc-62 (Homeobox protein unc-62)
- zag-1 (Zinc finger E-box-binding homeobox protein zag-1)

Genes expressed here: enriched, WBPaper00061651 (52):
aat-3 C06E7.2 C46C2.2 cah-2 cebp-1 cle-1 ctc-2 ctc-3 ears-1 eat-6 F14B8.5 F21D12.3 F28E10.1 F46A8.13 F58F9.1 glna-3 H14E04.3 hsp-70 kcc-2 lntl-1 M04F3.4 mab-9 madd-4 mua-3 nac-3
nlp-15 nssp-19 oig-1 pck-1 pfn-1 R05D7.3 rilp-1 rskn-1 smvt-1 snb-1 T05H10.1 T13A10.2 T20B3.14 tent-5 tpan-1 tsp-7 ttr-39 twk-46 unc-18 unc-70 unc-76 W07E11.1 Y43F8B.2 Y53F4B.45 Y67D8C.9
ZK121.2 ZK54.3

Genes expressed here: enriched, WBPaper00061651; WBPaper00066550 (18):
chdp-1, spi-4, E04F6.10, ZK380.6, flp-15, unc-115, D1079.1, Y64G10A.7, F54E12.2, nlp-78, ubq-1, twk-43, nssp-7, ilys-4, Y54E2A.10, zip-2, ida-1, nssp-12

Genes expressed here: enriched, WBPaper00066550 (71):
- frm-1 (Moesin/ezrin/radixin homolog 1)
- F38B2.4 (Adenylate kinase isoenzyme 1)
- mboa-1 (O-acyltransferase)
- R10E11.6 (EF-hand domain-containing protein)
- Y41C4A.17 (ncRNA)
- nas-29 (Zinc metalloproteinase nas-29)
- cwn-2 (Protein Wnt-2)
- lrch-1 (Calponin-homology (CH) domain-containing protein)
- pxn-1 (Peroxidasin homolog pxn-1)
- F13E6.1 (D52 family tumor protein)
- ZK652.8 (uncharacterized protein)
- ckr-2 (G-protein coupled receptors family 1 profile domain-containing protein)
- git-1 (Arf-GAP domain-containing protein)
- unc-57 (Endophilin-A homolog)
- F39B3.7 (Activin_recp domain-containing protein)
- pdhk-2 (putative)
- cox-7C (Cytochrome c oxidase polypeptide VIIc)
- nosr-1 (BZIP domain-containing protein)
- hpo-28 (Major sperm protein)
- unc-54 (Myosin-4)
- mboa-7 (Membrane-bound acylglycerophosphatidylinositol O-acyltransferase mboa-7)
- cpd-2 (Peptidase M14 domain-containing protein)
- prk-1 (Serine/threonine-protein kinase 1)
- nlp-61 (Neuropeptide-Like Protein)
- nlp-13 (Neuropeptide-Like Protein)
- R05G6.10 (Ras-GEF domain-containing family member 1B;Ras-GEF domain-containing protein)
- F26E4.3 (putative peptidase C1-like protein F26E4.3)
- CD4.1 (Transmembrane protein 119)
- msa-1 (uncharacterized protein)
- nssp-58 (Protein quiver)
- F45E1.1 (KfrA_N domain-containing protein)
- linc-7 (ncRNA)
- frpr-7 (G-protein coupled receptors family 1 profile domain-containing protein)
- nssp-32 (Neuropeptide-Like Protein)
- lev-11 (Levamisole resistant protein 11;Tropomyosin;Tropomyosin isoforms a/b/d/f;Tropomyosin isoforms c/e)
- des-2 (Acetylcholine receptor DES-2-like protein;Acetylcholine receptor subunit alpha-type des-2)
- sym-3 (C2 NT-type domain-containing protein)
- hosl-1 (Hormone-sensitive lipase)
- E04F6.9 (Periplasmic protein)
- npr-25 (G-protein coupled receptors family 1 profile domain-containing protein)
- gnrr-1 (G-protein coupled receptors family 1 profile domain-containing protein)
- acr-9 (AcetylCholine Receptor)
- mom-5 (Protein mom-5)
- txt-13 (transcellular chaperone signaling (x)cross tissue)
- aqp-2 (Aquaporin-9)
- F11D5.1 (PH domain-containing protein;uncharacterized protein)
- twk-30 (Fibronectin type-III domain-containing protein)
- mec-12 (Detyrosinated tubulin alpha-3 chain)
- tyra-2 (Tyramine receptor tyra-2)
- F52D10.2 (PID domain-containing protein)
- exp-2 (BTB domain-containing protein)
- C34B2.9 (Wsv299)
- pccb-1 (Propionyl-CoA carboxylase beta chain, mitochondrial)
- lgc-9 (Neurotransmitter-gated ion-channel ligand binding domain protein)
- F55C10.5 (Protein phosphatase 1 regulatory subunit 14B)
- acy-4 (adenylate cyclase)
- lgc-50 (Ligand-gated ion channel 50)
- flp-9 (KPSFVRF-amide 2)
- F22B7.9 (uncharacterized protein)
- VM106R.1 (BTB domain-containing protein)
- T07F12.4 (Protein kinase domain-containing protein)
- pha-1 (F-box domain-containing protein;FTH domain-containing protein)
- lurp-1 (UPAR/Ly6 domain-containing protein)
- mig-13 (Abnormal cell migration protein 13)
- T10B10.4 (Glycine N-acyltransferase-like protein)
- pck-2 (Phosphoenolpyruvate carboxykinase)
- btbd-10 (BTB domain-containing protein)
- ser-2 (G-protein coupled receptors family 1 profile domain-containing protein;Tyramine receptor Ser-2)
- str-155 (Serpentine receptor class r-10)
- cal-2 (EF-hand domain-containing protein)
- faxc-1 (Failed AXon Connections homolog;GST N-terminal domain-containing protein)
